# 17229949-TableS4

Organism: Homo sapiens
Source: Harmonizome dataset GeneSigDB Published Gene Signatures
Set type: PubMedID
Association: gene-PubMedID associations by PubMedID of publication reporting gene signature
Measurement: association by data aggregation

Genes (179):
ABHD14B, ACOT13, AGPS, AIDA, AIMP2, ALG2, ALKBH1, AMMECR1, ANKRD13C, APLP2, ARB2A, ARPC5, ATIC, ATP13A3, ATXN3, BCDIN3D, BCL2, BDH2, BEX5, BLTP3A, C7orf25, CASP8, CCDC43, CCNY, CD59,
CDC123, CEBPD, CEP350, CHPT1, CIRBP, CITED4, CLTC, CNIH4, CNOT4, COPB2, CRACR2B, CRNDE, CRYBG1, CSNK2A1, CSTF1, CXCL2, CYP4V2, DBR1, DCAF7, DCUN1D4, DESI2, DHRS4L2, DNAJB1, DNAJC13, DNMT3A,
DPF2, DUSP10, ECHDC2, EIF4E2, ELL2, ELP4, EMP1, ERBB4, ERN1, ETAA1, ETNK1, ETS1, EZR, FAM241A, FAM53C, FDCSP, FHIP2A, FLNB, FSD1L, GABARAPL3, GAPDH, GNPDA1, GOLGA8A, GOPC, GORAB,
GSK3B, GTF3C3, GTPBP1, HNMT, HS2ST1, HSPA2, ICMT, IER5, INTS2, INTS8, IRF9, IRX3, KDELR3, KIAA1217, KLF10, KLHL20, LARS1, LDHA, LINC00205, LMBR1, LRP2, LRPAP1, LTF, LYPD6B, MAFF,
MAPK14, MAPT, MARCHF8, MAST4, METTL2A, MGP, MLF1, MMP7, MTERF2, MTREX, N4BP2L1, NAT10, NDEL1, NEBL, NOL8, NSF, NUAK2, NUCKS1, NUDT5, NUP37, PAK2, PDE8A, PGK1, PILRA, PLAA,
PLP2, PNKD, PREPL, PRSS16, PSMA5, QNG1, RAB23, RAD23B, REEP5, RETSAT, RNF8, RSRP1, SCGN, SCNM1, SERTAD1, SFPQ, SGK3, SH3BGRL, SLC25A25, SLC25A33, SLC38A9, SLC44A1, SMG8, SNRNP25, SNURF,
SNX6, SPATS2L, SPIDR, SRP54, SSR1, STAM, STC2, STK39, SWAP70, THAP2, THUMPD3, TICAM2, TMC4, TMEM101, TMT1A, TOB2, TPD52, TUBB, TYW5, UBE2F, VOPP1, VTCN1, WEE1, WFDC2, XPR1,
YAE1, ZBTB20, ZDHHC2, ZYG11B

Study: PMID:17229949
Link: http://genesigdb.org/genesigdb/signaturedetail.jsp?signatureId=17229949-TableS4
